RBMX (Homo sapiens): relations recorded in MSigDB transcription factor motif sets

RBMX has its expression controlled by ESRRA; GATA1; GATA3; HNF1A; LEF1; MAZ; SF1; YY1.